# mitochondrial protein catabolic process

Organism: Bos taurus
Source: Gene Ontology annotations
Aspect: biological process
Evidence codes: IBA biological aspect of ancestor; IEA electronic annotation; ISS sequence or structural similarity

The chemical reactions and pathways resulting in the breakdown of a mitochondrial protein. This process is necessary to maintain the healthy state of mitochondria and is thought to occur via the induction of an intramitochondrial lysosome-like organelle that acts to eliminate the damaged oxidised mitochondrial proteins without destroying the mitochondrial structure.

Genes annotated directly (5):
- BNIP3 (BCL2 interacting protein 3): involved in, ISS
- BNIP3L (BCL2 interacting protein 3 like): involved in, ISS
- LONP1 (lon peptidase 1, mitochondrial): involved in, IEA
- PISD (phosphatidylserine decarboxylase): involved in, ISS
- SPATA18 (spermatogenesis associated 18): involved in, IEA; ISS; IBA

Identifier: GO:0035694
Synonyms: catabolism of mitochondrial protein; degradation of damaged mitochondrial protein
Parent terms: is a protein catabolic process; part of mitochondrion organization
